Organism: Homo sapiens
Source: ChEA3 tissue library, lymphatic
Content: genes co-expressed with the factor in samples of this tissue

Co-expressed genes (300):
CSKMT, NPM1P14, TRO, HES7, NDUFS7, RP11-701H24.9, DKC1, CDC5L, C19orf48P, RANBP1, FSD2, RPL23A, TMEM107, RABGGTB, TMC5, FBXW2, CTC1, UST, SIAE, PHB2, RNF24, NOP56, TAF1D, SETP5, RACK1,
RBMX, COX7C, PGLYRP1, RPL21, CCAR1, GNL3, AAK1, SCUBE2, MS4A6A, EEF1A1P5, PRMT3, TEX101, TMEM170B, HPS6, HIGD1A, ATP5MK, IL6STP1, FTH1P3, TXNL4A, ZMYM2, CDS2, NIF3L1, TLR8, TRIM25, ABC13-47656900H15.1,
EFL1P1, NOP58, RP11-514O12.4, EXD1, CLEC4E, FASTKD4, NR2C2, TXNDC16, MTO1, IL10RB, NAMPTP1, MIGA1, RP1-232L22__B.1, C2orf42, RP11-212P7.1, ST8SIA4, OTUD6A, EMC3-AS1, KCTD19, GNRHR2, EXTL3, BLTP3A, ZGPAT, CTD-2554C21.1, UBAP2L,
ZNF429, CSF2RA, UBE2W, C19orf44, C1orf52, RP11-47G11.2, CD300LB, ACP2, EIF4A2, SLC24A4, TM2D1, ZFAND6, AP5B1, AC010518.3, AC006070.12, RP11-218D6.3, RP5-866L20.2, RP5-905H7.4, RP11-809F4.4, CTB-60E11.12, CYCSP27, RP11-370P15.1, AC005794.1, AC009237.6, IGKV2-38,
RP11-16O13.1, AC004866.3, COX5BP8, CTC-457E21.7, GRPEL2P1, RP11-651H2.1, TIMM9P3, GNG5P1, RP11-379I19.2, RP11-356K22.1, CRIPTOP1, PRRC2CP1, YWHAEP4, OFD1P3Y, RP11-19P22.2, SEPTIN2P1, CTD-2526L21.2, AC007064.22, AC013442.1, IGHVIII-82, RPL35AP4, RP11-449I17.9, FAM90A21P, RP11-2P2.1, RP11-50O21.1,
RP11-536C10.22, RP11-415H23.4, OR7A18P, RP11-552J9.14, RP11-760D2.9, RP11-393M18.5, RP11-196I18.2, RP6-14C6.3, RP11-75N20.2, RP11-26F2.2, IGLVIV-53, AC010095.6, BUD31P1, SPTLC1P3, MRPS16P3, RP11-557B9.1, RP13-362E11.3, NAP1L4P2, RP11-208C17.4, UBA52P9, CTD-2526A2.6, RP11-716D19.1, RP11-536P16.8, TSEN15P3, OR13Z1P,
SRIP2, H2ACP1, PNPLA4P1, RP11-1J4.1, UBL5P1, RP11-272M24.2, CRYGGP, AF254982.2, AC073143.1, RP11-656A10.1, IGKV3-34, KRTAP2-4, OR8L1P, RP11-397D21.1, AP006288.1, RPP40P1, MTHFD2P2, RP11-32D4.1, RP1-90J20.14, RP11-221H10.1, RP11-1079J22.1, RP11-241N4.2, PIGPP2, MRPS17P3, RP11-132E11.3,
RP4-724P12.2, TRAPPC2P7, AC073465.2, DLGAP5P1, RPS14P7, RP11-313I2.6, MARK2P14, AC006335.10, DNAJC19P3, OR2G1P, RP11-726G23.8, RP11-23B5.2, RP11-56O18.1, RP11-726G23.6, RP11-441G8.1, SLC25A18P1, UBE2V1P4, TUBB4BP1, RP11-639F1.1, AC073987.2, RP11-13L2.1, RP11-359P18.6, AC009965.1, AC005626.3, RP11-213L8.1,
RP11-436P7.1, SURF6P1, TRIM60P8Y, ZNF970P, SOCS2P1, AC137675.1, CLPTM1LP1, DASS-23B5.2, HCG19P, OR4R2P, YWHAEP2, LL0XNC01-177E8.2, RP3-437C15.2, RP3-461P17.6, AC009491.2, AC063976.2, AP000244.11, IGHVIII-5-1, IGLVI-42, RP1-91N13.1, RP11-21I4.4, RP11-341A22.1, RP11-97I14.1, RP11-989E6.1, TRIM60P3Y,
USP9YP25, ZNF736P3Y, OR4U1P, AC007967.4, AC010468.3, AC127391.3, RP11-12K11.1, RP11-143N13.4, RP11-27G13.4, RP11-453N3.1, RP11-626K17.2, AC133104.2, CDY14P, CDY23P, RP11-163I18.2, RP11-776A13.4, RP11-811J10.1, RP11-814M22.2, SYF2P1, USP9YP29, RPL23AP76, GXYLT1P1, CTB-147N14.7, RP11-429G17.2, RP1-90J20.10,
B4GALNT2P1, CYP3A54P, RP11-2G1.3, RP11-432M8.15, RP3-393B19.1, USP9YP12, RP11-137F15.1, ARL2BPP1, KRT18P53, KRTAP19-10P, MRPS35P2, PRAMEF26, TRIM60P9Y, CTA-415G2.2, RP11-197O8.1, RP11-407A16.8, RP11-408E5.8, RP5-824H1.1, RP5-891H21.1, CDY12P, CDY13P, CTD-2533K21.1, GS1-345D13.1, OR2B4P, OR4X7P,
PLA2G12AP2, RBMY2UP, RP11-137D19.1, RP11-339A11.3, RP11-567B20.1, RP11-810F22.1, RP11-813B8.2, SNX3P1Y, RP11-24P24.1, AC092170.1, RP11-180I4.1, AC017019.1, RP11-636N17.1, ZNF736P2Y, AC007115.3, AP000351.4, AP000403.3, CTD-2335L22.6, CTD-3093M3.1, CYCSP8, OR12D2, RAB9AP2, RBMY1KP, RP11-109F19.1, RP11-164N20.2

Transcription factor: ZBED9 (SCAN domain containing 3)
